Organism: Rattus norvegicus
Source: TISSUES (Jensen lab), knowledge channel; confidence from 1 to 5
Aspect: BrendaTissueOBO

Genes annotated directly: confidence 4, UniProtKB-RC (23):
Pou3f3, Prlhr, Pdyn, Pitx3, Ntsr2, Arhgap39, Ghrh, Pmch, Gpr37, Dnm1, Pfkp, Ptprf, Camkv, Gpr37l1, Tdrd7, Map3k7, Kiss1r, Prkn, Lypla1, Galr2, Lxn, Hint1, Hrh3

Term: hypothalamus
The ventral part of the diencephalon that forms the floor and part of the lateral wall of the third ventricle. Anatomically, it includes the preoptic area, optic tract, optic chiasm, mammillary bodies, tuber cinereum, infundibulum, and neurohypophysis, but for physiological purposes the neurohypophysis is considered a distinct structure. The hypothalamus may be divided into five regions or areas (area hypothalamica rostralis, area hypothalamica dorsalis, area hypothalamica intermedia, area hypothalamica lateralis and area hypothalamica posterior) or into three longitudinal zones (periventricular zone, medial zone, and lateral zone). The hypothalamic nuclei constitute that part of the corticodiencephalic mechanism that activates, controls and integrates the peripheral autonomic mechanisms, endocrine activity, and many somatic functions, e.g., a general regulation of water balance, body temperature, sleep, and food intake, and the development of secondary sex characteristics. The hypothalamus secretes vasopressin and oxytocin, which are stored in the pituitary, as well as many releasing factors (hypophysiotropic hormones), by means of which it exerts control over functions of the adenohypophysis.
Identifier: BTO:0000614
Parent terms: is a endocrine gland; part of diencephalon; part of limbic system
